Compound: SAQUINAVIR
Species: Homo sapiens
Database: DSigDB
Evidence: approved drug, ChEMBL activity

Targets (2):
- ATXN2 (ataxin 2): Potency 35481.3 nM
- IDH1 (isocitrate dehydrogenase (NADP(+)) 1): Potency 20596.2 nM
